cellularization cleavage furrow (GO:0110070)
Homo sapiens, miEAA, GO Annotations indirect mature

microRNAs (28):
hsa-let-7f-5p, hsa-miR-4500, hsa-miR-202-3p, hsa-miR-3927-3p, hsa-miR-4316, hsa-miR-4476, hsa-let-7d-5p, hsa-miR-6831-5p, hsa-miR-6876-5p, hsa-let-7c-5p, hsa-miR-98-5p, hsa-miR-6755-5p, hsa-let-7a-5p, hsa-let-7i-5p, hsa-miR-6779-3p, hsa-miR-375-3p, hsa-miR-6841-5p, hsa-miR-4458, hsa-miR-8065, hsa-miR-4677-3p, hsa-miR-196b-5p, hsa-miR-6856-3p, hsa-miR-146b-3p, hsa-let-7e-5p, hsa-miR-196a-5p,
hsa-let-7g-5p, hsa-let-7b-5p, hsa-miR-1294
